negative regulation of tumor necrosis factor production (GO:0032720)
Rattus norvegicus, miEAA, GO Annotations mature

microRNAs (3):
- rno-miR-132-3p
- rno-miR-132-5p
- rno-miR-181c-5p
